GO term: sphingolipid catabolic process
Species: Saccharomyces cerevisiae S288C
Database: Gene Ontology annotations
Description: The chemical reactions and pathways resulting in the breakdown of sphingolipids, any of a class of lipids containing the long-chain amine diol sphingosine or a closely related base (a sphingoid).
Identifier: GO:0030149
Synonyms: sphingolipid breakdown; sphingolipid catabolism; sphingolipid degradation
Parent terms: is a sphingolipid metabolic process; is a lipid catabolic process
Child terms with annotated genes: ceramide catabolic process (2); sphingoid catabolic process (1)
Aspect: biological process
Evidence codes: IBA biological aspect of ancestor; IDA direct assay

Genes annotated directly (2):
- DPL1 (sphinganine-1-phosphate aldolase DPL1): involved in, IBA
- ISC1 (inositol phosphosphingolipid phospholipase): involved in, IDA PMID:11006294; IBA

Further genes annotated to more specific terms (3):
- MPO1 (2-hydroxy-palmitic acid dioxygenase MPO1)
- YDC1 (alkaline dihydroceramidase)
- YPC1 (phytoceramidase)
